Barrington's nucleus
Mus musculus, Enrichr library Allen Brain Atlas

Set type: genes expressed above or below the brain average in a brain structure
Resource: http://www.brain-map.org/

Up-regulated or higher (301):
Eif3f, Brca2, Mrgpre, Myh14, Rraga, C6ORF118, Apc2, Emx2, Srp14, Spata7, Tmed3, Tonsl, Ebpl, Sec23a, Bcam, Sc5d, Plac8, C21ORF2, Kif3a, Srsf1, Mocs2, Npas1, Cacybp, Slc23a3, Maco1,
Chrnb3, Phox2a, H13, Nynrin, Gpbp1l1, Hdac6, Tbc1d9b, Nenf, Sycp2, Tmem61, Zfp142, Dad1, Nsdhl, Alg10, Slc1a4, Gpr62, Fgfr1, Gsto1, Trmt112, Zfp329, Scml4, Ovgp1, Kcna7, Odam, St8sia4,
Glra2, Rgs17, Sncg, Eya2, Tbpl2, Jak3, Egflam, Uck1, Sall1, Nucb1, Comtd1, Zeb1, Tmx3, Vat1, Fem1b, Pgm1, Nsg1, Tc2n, Hmx1, Sostdc1, Ppef1, Rab33b, Ca9, Unkl, Sdad1,
Aida, Tmprss11a, Rbks, Sdk1, Rida, Pgrmc2, Kdm5d, Pgpep1l, Pip5kl1, Marchf8, Rwdd2a, Susd2, Tgfbr2, Saxo4, Nmnat1, Cand2, Sri, Frmpd1, Batf, Smarca5, Pgd, Chrna1, Pcdhgc4, Tnks, Lrrtm2,
Calcb, Dcun1d5, Lrrc46, Trim7, Usp39, TAZ, Rpl35, Eef1e1, Stx17, Xrn1, Ssr1, Mtrf1l, Ubxn4, Idh1, Srsf9, Prkar2a, Mcrip1, Chfr, Sharpin, Asb4, Vegfd, Ghr, Kat5, Pdcd6ip, Ezr,
Pbxip1, Snx32, Frmpd4, Zcchc17, Tpd52, Acly, Kntc1, Nhlh2, Dbh, Grk4, Dnajc25, C14ORF119, Slc35e3, Glb1, Me1, LGALS9B, Acsl1, Tmed10, Eif3k, Ssr4, Rtl5, Cds2, Idi1, Msgn1, Ptpn23,
Hspa13, Pfdn4, Hcrtr1, Nedd1, Ptk6, Map3k2, S100a13, Ngfr, Vamp4, Stx12, Armcx6, Cbfb, Tmem192, Gpx1, Smad9, Pm20d1, As3mt, Gyg1, Osgin2, Gtf2e1, Bean1, Tmem87b, Dsg2, Akr1b1, Usp20,
Gatad1, Asb5, Sat2, S1pr3, Mast2, Scrib, Kcnk18, Cgref1, Angpt4, Cyb561, Gpr75, Col9a2, Calcr, Lancl3, Taf15, Mettl27, Tle1, Cldn1, Ubfd1, Mavs, Surf4, Lrrc69, C16ORF86, Ghrl, Garin5a,
Psmb6, Slc7a1, Rlim, C5ORF15, Lipt2, Tff3, Plin2, Rpl35a, Ebf4, Cda, C16ORF58, Maoa, Crebl2, Fndc8, Btbd7, Dmrta1, Slc25a39, Dguok, Prkdc, Znrd2, Dram1, Peg10, Eif1ax, Stbd1, Atg2b,
Fabp1, Mettl15, Gal, Insig1, Rsph14, KIAA1024L, Ntaq1, Rps16, Idua, Rac3, Mcam, Naglu, Txnrd1, Slc18a3, Snx30, Bola1, Crh, Wdr11, Map3k8, Trappc4, Nbas, Dync2li1, Acaca, Larp4, Tada2b,
Igsf5, Prss42, Dsg3, Lin28b, Asl, Cobll1, Atp11a, Psmb1, Bmp6, Cpne1, Bbs5, Vav1, Tm4sf1, Slc19a1, Igfals, Prdm11, Wipi2, Panx1, Mkrn3, Jag2, Xiap, Pdcl3, Gpx3, Armc6, Tln1,
Fads2, C4ORF19, Impg1, Atrip, Slc10a4, Trmt2b, ADH1C, Klhdc10, Ism1, Psmb9, Atp13a2, Sox5, Usp9x, Fibin, Fstl5, Snx6, Asb1, Slc6a2, Cept1, Parn, Ca5a, Tcn2, Alkbh5, Shoc2, Rabgap1,
Pcdhb1

Down-regulated or lower (300):
A1cf, Aadac, Aadat, Adamts13, Adgrg6, Adi1, Agxt2, Alpi, Angel2, Angpt2, Ankrd2, Ap4m1, APOBEC3B, Appbp2, Aqp7, Arg1, Asb2, Bnc1, Atf7ip2, Atp8b3, Aup1, Banp, Barhl1, Bcl2l11, Bcl7c,
Bet1l, C10ORF82, C11ORF94, C14ORF39, C1ORF100, C1ORF123, C1ORF54, C2ORF50, C6ORF15, Casp8ap2, Cbx2, Ccn4, Ccnb1, Ccne1, Cd209b, Cd300e, Cd4, Cd5, Cd96, Cdc20, Cdca7, Cdh1, Cdh19, Cgrrf1, Chac2,
Chst9, Cinp, Clca1, Clca2, Cldn19, Cldn7, Clec4a2, Cnga1, Cntln, Cpa1, Crabp2, Crem, Crip1, Cripto, Cryz, Cst5, Cwc15, Cwf19l1, Cxcl13, CXORF65, Dcbld1, Dctpp1, Dcxr, Derl2, Dhfr,
Dnajc19, Dok3, Dpt, Dpy19l2, Duoxa1, Dync2h1, Dytn, Ebp, Eddm3b, Efcab5, Efcab6, Eif4ebp2, Elp4, Emg1, Enpp3, Ercc8, Ern1, Evpl, Fancd2, Fkbp10, Fmo1, Foxh1, FUT10, Gabra5, Gdf2,
Gdf3, Gna15, Golt1a, Gpat2, Grhl1, Grxcr1, Gsdma, Gsta3, Gtf2e2, Gtf3c5, Habp2, Hacd4, Haus7, Hgfac, Higd1c, HLA-A, Hook2, Hoxc12, Hs1bp3, Hsd3b7, Hspb1, Hspb3, Htra4, Icam2, Il18,
Il34, Il36b, Il36g, Inmt, Irak3, Irf7, Itgb3bp, Kif18a, Kif2c, Krt1, Krt15, Krt26, L3mbtl3, Lap3, Lcn8, Lect2, Lmbr1, Lpar3, Lrrc30, Lrrc40, Ly96, Mab21l3, Mageb5, Marchf1, Mbl2,
Med6, Med7, Mettl22, Mfap2, Mfap5, Mid1ip1, Mmp21, Mmp27, Morn2, Mpzl2, Mrgprx1, Mrgprx2, Pip, Mtx1, Mybpc2, Myl2, Myom3, Nanog, Napepld, Ncaph, Neurl3, Nfu1, Ninj2, Nop16, Npff,
Nutf2, Oaz3, Olah, Olfml3, OR11L1, OR1I1, Or51b6, Or52b2, Or6s1, OR7C1, Otoa, Otud6a, Oxgr1, Pah, Pan3, Pard6g, Parp9, Pdc, Pdik1l, Peli1, Peli3, Pfas, Pigw, Pirb, Pkhd1l1,
Pla2g15, Pla2g1b, Plec, Plek, Plek2, Plpp5, Plscr1, Plxnc1, Pou4f2, Pou4f3, Ppp1r9b, Prss23, Prx, Psmb8, Rab27a, Rad51ap1, Rangrf, Rbm39, Rbm4b, Rcc1, Rcc1l, Rccd1, Reg3g, Retn, Rlbp1,
Rmnd5b, Rnf2, Rp1l1, Rpp21, Rspo4, Sack1e, Sardh, Scgb3a2, Scyl3, Sdhaf4, Sectm1b, Sfxn2, Sgce, Sh3yl1, Shisa4, Sirpb1a, Sla2, Slamf9, Slc12a4, Slc22a16, Gda, Slc33a2, SLC35E2B, Slc38a11, Slc44a3,
Slc6a19, Smc4, Smyd1, Sort1, Stc1, Syngr4, Sypl2, Sytl4, Tap2, TAS2R13, Tas2r146-ps1, TAS2R41, Tdg, Tdrd3, Teddm1a, Terb1, Tesk2, Tipin, Tlr6, Tmem174, Tmem202, Tmem39b, Tnfaip8l1, Trp53rkb, Ttc8,
UGT1A3, UGT2B7, Uhrf1, Unc93a, Ung, Usp43, Vps37c, Vrk2, Vwde, Yipf7, Zbtb33, Zbtb8a, Zcchc24, Zcchc9, Zdhhc12, Zdhhc4, Zdhhc6, Zfand5, Zfp346, Zfp422, Zmat5, ZNF267, ZNF623, Zpld1, Zswim1
